guanyl-nucleotide exchange factor activity
Homo sapiens, Harmonizome dataset GO Molecular Function Annotations 2025

Stimulates the exchange of guanyl nucleotides associated with a GTPase. Under normal cellular physiological conditions, the concentration of GTP is higher than that of GDP, favoring the replacement of GDP by GTP in association with the GTPase. (Gene Ontology, GO_0005085)

Link: http://amigo.geneontology.org/amigo/term/GO:0005085
Set type: molecular function
Association: gene-molecular function associations from curated gene annotations
Measurement: association by literature curation

Genes (207):
ABR ADRA2A ADRA2C AKAP13 ALS2 ALS2CL ANKRD27 ARF4 ARFGEF1 ARFGEF2 ARHGAP9 ARHGEF1 ARHGEF10 ARHGEF10L ARHGEF11 ARHGEF12 ARHGEF15 ARHGEF16 ARHGEF17 ARHGEF18 ARHGEF19 ARHGEF2 ARHGEF25 ARHGEF28 ARHGEF3
ARHGEF37 ARHGEF38 ARHGEF4 ARHGEF40 ARHGEF5 ARHGEF6 ARHGEF7 ARHGEF9 BCR C9orf72 CCDC88A CCDC88C CCZ1B CYTH1 CYTH2 CYTH3 CYTH4 DEF6 DENND10 DENND1A DENND1B DENND1C DENND2A DENND2B DENND2C
DENND2D DENND3 DENND4A DENND4B DENND4C DENND5A DENND5B DENND6A DENND6B DEPTOR DIS3 DNMBP DOCK1 DOCK10 DOCK11 DOCK2 DOCK3 DOCK4 DOCK5 DOCK6 DOCK7 DOCK8 DOCK9 ECT2 EEF1B2
EEF1D EGF EIF2B1 EIF2B2 EIF2B3 EIF2B4 EIF2B5 ELMO1 EPS8L1 EPS8L2 EPS8L3 FARP1 FARP2 FBXL15 FGD1 FGD2 FGD3 FGD4 FGD5 FGD6 FRMD7 GAPVD1 GCGR GNA13 HERC2
HPS1 HPS4 IQSEC2 ITSN1 KALRN KIAA1755 KNDC1 LAMTOR1 LAMTOR2 LAMTOR3 LAMTOR4 LAMTOR5 MADD MCF2 MCF2L MCF2L2 MON1A MYCBP2 NGEF NUCB1 NUCB2 OBSCN P2RY12 PCP2 PLCD4
PLCE1 PLCG1 PLEKHG1 PLEKHG2 PLEKHG3 PLEKHG4 PLEKHG4B PLEKHG5 PLEKHG6 PREB PREX1 PREX2 PRPF38B PTGES2 PTGIR RAB3GAP1 RAB3GAP2 RAB3IL1 RAB3IP RABGEF1 RABIF RALGDS RALGPS1 RALGPS2 RANGRF
RAP1A RAP1GDS1 RAPGEF1 RAPGEF2 RAPGEF3 RAPGEF4 RAPGEF5 RAPGEF6 RAPGEFL1 RASGEF1A RASGEF1B RASGEF1C RASGRF1 RASGRF2 RASGRP1 RASGRP2 RASGRP3 RASGRP4 RCBTB2 RCC1 RCC1L RGL2 RGL3 RGL4 RGPD1
RHOD RHOF RHOU RIC1 RIC8A RIC8B RIN1 RIN2 RIN3 RINL SBF1 SBF2 SEC61B SERGEF SH3BP5 SH3BP5L SLC38A9 SMCR8 SOS1 SOS2 SPATA13 SWAP70 TBXA2R THG1L TIAM1
TIAM2 TRIO VAV1 VAV2 VAV3 VPS9D1 WDR41
